Organism: Mus musculus
Source: TransmiR v3, ChIP-seq

Level 1: binding at a predicted promoter (58):
- mmu-mir-6930
- mmu-mir-6236
- mmu-mir-30a
- mmu-mir-7063
- mmu-mir-19a
- mmu-mir-7673
- mmu-mir-1306
- mmu-mir-8111
- mmu-mir-1970b
- mmu-mir-6987
- mmu-mir-12196
- mmu-mir-5106
- mmu-mir-7085
- mmu-mir-12186
- mmu-mir-20a
- mmu-mir-138-2
- mmu-mir-12185
- mmu-mir-484
- mmu-mir-7073
- mmu-mir-7042
- mmu-mir-3102
- mmu-mir-6546
- mmu-mir-18a
- mmu-mir-7040
- mmu-mir-125b-1
- mmu-mir-7035
- mmu-mir-3618
- mmu-mir-6347
- mmu-mir-12202
- mmu-mir-5627
- mmu-mir-1942
- mmu-mir-99b
- mmu-mir-6902
- mmu-mir-12193
- mmu-mir-12195
- mmu-mir-6991
- mmu-mir-6977
- mmu-mir-3064
- mmu-mir-185
- mmu-mir-1231
- mmu-let-7a-2
- mmu-mir-6537
- mmu-mir-7658
- mmu-mir-92a-1
- mmu-mir-1941
- mmu-mir-6345
- mmu-mir-17
- mmu-mir-100
- mmu-mir-3081
- mmu-mir-125a
- mmu-mir-7578
- mmu-mir-101c
- mmu-let-7e
- mmu-mir-339
- mmu-mir-6374
- mmu-mir-146b
- mmu-mir-19b-1
- mmu-mir-6911

Level 2: binding at a promoter supported by high-throughput data (84):
- mmu-mir-101b
- mmu-mir-149
- mmu-mir-1894
- mmu-mir-1902
- mmu-mir-191
- mmu-mir-1933
- mmu-mir-1949
- mmu-mir-1958
- mmu-mir-1960
- mmu-mir-1967
- mmu-mir-207
- mmu-mir-219b
- mmu-mir-26a-2
- mmu-mir-3061
- mmu-mir-3084-1
- mmu-mir-30d
- mmu-mir-3109
- mmu-mir-32
- mmu-mir-33
- mmu-mir-331
- mmu-mir-345
- mmu-mir-425
- mmu-mir-5134
- mmu-mir-546
- mmu-mir-5616
- mmu-mir-5618
- mmu-mir-6371
- mmu-mir-6400
- mmu-mir-6403
- mmu-mir-6418
- mmu-mir-6541
- mmu-mir-678
- mmu-mir-6896
- mmu-mir-6904
- mmu-mir-6905
- mmu-mir-6909
- mmu-mir-6913
- mmu-mir-6919
- mmu-mir-6936
- mmu-mir-6937
- mmu-mir-6942
- mmu-mir-6948
- mmu-mir-6951
- mmu-mir-6952
- mmu-mir-6956
- mmu-mir-6958
- mmu-mir-6965
- mmu-mir-6968
- mmu-mir-6970
- mmu-mir-6971
- mmu-mir-6985
- mmu-mir-6986
- mmu-mir-6996
- mmu-mir-6997
- mmu-mir-6998
- mmu-mir-7001
- mmu-mir-7003
- mmu-mir-7009
- mmu-mir-7017
- mmu-mir-7027
- mmu-mir-7031
- mmu-mir-7034
- mmu-mir-7036b
- mmu-mir-7041
- mmu-mir-7077
- mmu-mir-7078
- mmu-mir-7089
- mmu-mir-7090
- mmu-mir-7091
- mmu-mir-7118
- mmu-mir-7212
- mmu-mir-7238
- mmu-mir-7647
- mmu-mir-7650
- mmu-mir-7655
- mmu-mir-7662
- mmu-mir-7663
- mmu-mir-7682
- mmu-mir-7687
- mmu-mir-8093
- mmu-mir-8097
- mmu-mir-8098
- mmu-mir-8102
- mmu-mir-8107

Transcription factor: Klf3 (Kruppel-like transcription factor 3 (basic))
